Retrosplenial area, dorsal part, layer 1
Mus musculus, Enrichr library Allen Brain Atlas

Set type: genes expressed above or below the brain average in a brain structure
Resource: http://www.brain-map.org/

Up-regulated or higher (301):
Pjvk, Rgs13, Specc1l, Trpm1, Hoxb6, Fancb, Pgpep1l, Dio1, Or6n1, Ikzf2, Arnt, Or6s1, Ifrd1, Dhx16, Edn1, Hyal4, Ccl17, Tnn, Tgfbr1, Serpinb2, Acap1, Fanci, Wdr25, Gca, Sack1e,
Kremen2, Sec11a, Fgf6, Scn9a, LOC102723903, Mxd1, Angpt4, Fbxl12, Ros1, Odam, Slc39a4, OR13C8, Mad2l1bp, Smc4, Rnf144a, Or6f1, Prdx4, Wfdc8, Atf1, Crabp1, Mcat, Dsg3, Mei4, Adam28, Wdfy4,
Sim1, Tes, Prr16, Nek8, Alx3, Mrgprx3-ps, Elovl2, Nherf4, Cep57, Or56a4, Tm9sf1, Nat8, Smad9, Ing2, Pla2g2e, Oas2, Tbpl2, Alas2, Mtus2, Fam3b, Smyd5, Mycbp, Gpr33, Dnm2, Tnfrsf11a,
C2ORF49, Nlrc3, Npnt, Ogg1, Wdr27, Irgc, Fam151b, Pate2, Cflar, Spo11, Lmf1, Sult6b1, C17ORF53, Acmsd, CXORF56, Zpbp, Adgrd1, Cbfa2t3, Slc61a1, Gnat2, Prr9, C2cd4c, Atoh8, Txndc2, Kcnk5,
Nmral1, Parvb, Ube2t, Mysm1, Afap1l1, Ibsp, Casp8, Hnf1a, Crbn, Rag2, Gins2, Or4n5, Wfdc5, Dydc1, Ocstamp, Wdr86, Ccdc18, Lamc2, Galc, Cdc37l1, Ddb2, Tbc1d30, Cdkl4, OR7C1, Slc26a3,
Mzf1, Ripk2, Pigc, Hrh2, Cfi, Tnfrsf13b, ZNF627, C17ORF96, Trappc1, Pik3c2g, Ssbp1, Krtap15-1, Tead1, Slc25a45, Wnt10a, Dcstamp, Tex11, Chd1, Cxcl2, Dek, Kcng2, Parp2, Cldn7, Rhoc, Cebpe,
ZNF275, Lrrk1, Taok2, Wdr17, Upk3b, Ppy, Garin5a, Hemk1, Itgad, Pim3, Ptger3, Pum1, CYP2C9, Rbpms, Ppp1r27, Fbxl9, LOC102723899, Nemp1, Septin1, Or5i1, Spopl, Ncf4, Chd1l, Gdpd3, Sycp1,
AKR1C4, Smarca4, Lingo2, AIM1, Rab33a, Or13a1, Zhx3, C5ORF63, Ppm1n, Cytl1, Cd53, Mkrn3, Ankrd17, Abcb4, ZNF799, Taf1d, Nudt17, Zfpm2, Mmrn1, Cd209b, Lrba, Gal3st2, St6gal1, Angptl1, Fancl,
Scgb1a1, Cacna1s, Tmem132d, Edn2, Pole, Tiprl, Mall, ZNF606, Cdk15, Frem2, Naif1, Taf12, Acer3, Tinagl1, TRIM6-TRIM34, Or2ag1, Clec5a, Cenpk, Pcsk1, Tdrd5, Pak4, Thada, Il5, Tktl2, Blvrb,
Il7, Ccdc38, Srpk3, Slc2a4, Prdm6, Cys1, Stard8, Lsm11, Vip, Pm20d2, Dscc1, Hscb, Gdf2, Ablim3, Alkbh7, Ccr2, Klhl32, Cox18, Mpz, Plac8l1, Pygm, Leo1, Lims2, Gpat3, Vsig1,
Naf1, Minpp1, Fbxl13, Slc41a2, Gipc2, Casq1, Rcor2, Grik4, Il20ra, Mpp4, ZNF175, Abcb11, Sod3, Prelid2, Kel, Hpgd, Dnase1, Samd11, Rgl3, Fbxl8, Pgap1, Rad1, Tmem45b, Fancc, Neurog1,
Thnsl2, Ndst3, Unc5cl, Zscan10, Tbx22, Jph2, Pcdh7, Gpx1, Ca5a, Or1d2, Neurl3, Gnb1l, Zfp667, Cyp39a1, Bet1l, Osbpl1a, Cog8, Efl1, Ppp1r3a, Pold4, Pigw, Atf7ip2, Gab2, Tinag, Cd3g,
Cldn23

Down-regulated or lower (300):
Puf60, Sms, Tmem147, Atp2b3, Pik3c2b, Mpi, Gtf3c6, Vps72, C17ORF70, Galr2, Cct2, Pacs2, Timm22, Slc9a7, Bbs2, Pcsk7, Man2b2, Klhl5, Mrps22, Rpl35a, C18ORF21, Thra, Mus81, Wdr33, Flywch1,
Col16a1, Mbp, Sema6a, Sgk1, Ndufb7, Vps37c, Gprc5b, KIAA0895, Col4a1, Fdps, Ptdss2, Slc9a6, Cd8b1, Dusp26, Zscan22, Gpr37l1, Kifc1, Rpsa, Sptlc2, Sanbr, Asl, Ppp2r5b, Ubap2, Tmlhe, Corin,
Wdr1, Zbtb20, Bop1, Ece2, Ogdh, Prr18, Tmem186, Srpk1, Itpk1, Fa2h, Med28, Tmem184b, Fam120b, C1ORF198, Atxn2, Ugdh, Necab2, Rhpn2, Gsn, Pofut2, Bckdhb, Jkamp, Slc38a10, Enpp5, Comtd1,
C3ORF38, Mmachc, Disp2, Mtx2, Nsfl1c, Gabarapl1, Dtx3, Nherf2, F2r, G3bp2, Ca2, Rnf25, Nxph4, Ube2c, Ndufb10, Ensa, Septin3, Rgs7, Mrps28, Uckl1, Ncam1, Tspan9, Prmt1, Utp6, Rnf130,
Hsd17b13, Scg3, Tppp3, Paip2, Sarnp, Septin4, Ndufv3, Trpc4ap, Serinc5, Anln, Prpf8, Tex2, Mrps5, Zyx, Eif2ak4, Nfasc, Ctnnbip1, Naa16, Rab7, Fli1, Calb2, Pigq, Gjb1, Jam3, Rbm19,
Chrnb2, Cd248, Krt26, Apoe, Rin2, Thoc3, Anapc2, Arid1a, Atf4, Ache, Slco3a1, Tmem9, Ndrg2, Baz1b, Abhd14b, Hoxc11, Septin14, Lss, Sh3bp5l, Lcp1, Ngdn, Dnajc15, Ints1, Znrf2, Paox,
Myh11, Akap8, Kndc1, Qki, Entpd6, Cops8, Erh, Hinfp, Slc25a17, Tbkbp1, Rusc1, Atp5pb, Zmpste24, Ndufa6, Tuba1b, Hes6, Mpnd, Jun, Spag1, Nr4a2, Dennd1b, Rps28, Coro1c, Rcan2, Caskin1,
Pcolce2, Ppcdc, Syt4, Glt8d1, C14ORF37, Kars1, Bahcc1, Pde6d, Fam162a, Gpr68, Acsf3, Arhgdia, Cacna2d2, Tulp4, Rnf34, Col11a1, Zmynd19, Mpdu1, Iqsec3, Sema5a, Sf3a1, Lig1, Sack1h, Caskin2, Bmpr2,
Map2k3, Acsl6, Osgin1, Itfg1, Dyrk1a, Vkorc1l1, Higd1b, KIAA0100, Atp13a5, Cyp51, Pcdh17, Herpud1, Cep170, Vcp, Naca, Csdc2, Dbnl, Rsad1, Wscd1, Sdf2, Id4, Pnpo, Rpl23, Alg2, Lrsam1,
Ptgr2, Ndn, Fbxo44, Gng11, Dpp6, Trappc2l, Actb, Nme3, Rhog, Smarcc2, Mtss2, Far1, Fuca2, ZNF358, Akap3, Daam1, Eps15l1, Fbxl4, Chid1, mt-Nd3, Hsdl1, Tceal9, Lnpep, Slc8a3, Rps6ka5,
Clcn6, Gcn1, Exosc5, Brms1l, Scarb2, Napb, Ubr4, Cpsf3, Fam149a, Snapc4, Arl8a, Prrc2c, Eif3d, Hdac3, LOC728392, Nicn1, Clcn5, Rab9, Trh, Rps19, Tmem35a, Lgals8, Arhgap36, Zdhhc20, Frmd4a,
Nts, Bbs7, Slc25a10, Cntfr, Inpp5f, Ccna2, Cdc42ep1, Fnbp1, Prkcsh, Gjc3, Eif4g2, Prepl, Tmem242, P4ha2, Nrsn2, Ranbp10, Rtkn, Metap1d, Bcap31, Dennd5a, Tead2, Daam2, Mapk3, Rfk, Ctsd
